# Abnormal platelet morphology

Organism: Homo sapiens
Source: Human Phenotype Ontology gene annotations
Further genes annotated only to more specific terms: 464

An anomaly in platelet form, ultrastructure, or intracellular organelles.

Genes with this phenotype in their diseases (8):
- CALR (calreticulin): Essential thrombocythemia (ORPHA:3318, very frequent)
- JAK2 (Janus kinase 2): Essential thrombocythemia (ORPHA:3318, very frequent)
- MPL (MPL proto-oncogene, thrombopoietin receptor): Essential thrombocythemia (ORPHA:3318, very frequent)
- SC5D (sterol-C5-desaturase): Lathosterolosis (ORPHA:46059, frequent)
- SH2B3 (SH2B adaptor protein 3): Essential thrombocythemia (ORPHA:3318, very frequent)
- TET2 (tet methylcytosine dioxygenase 2): Essential thrombocythemia (ORPHA:3318, very frequent)
- TP53 (tumor protein p53): Essential thrombocythemia (ORPHA:3318, very frequent)
- WAS (WASP actin nucleation promoting factor): Wiskott-Aldrich syndrome (ORPHA:906, very frequent)

Identifier: HP:0011875
Synonyms: Abnormal shape of platelets
Parent terms: is a Abnormality of thrombocytes
Child terms with annotated genes: Abnormal platelet count (467); Abnormal platelet volume (33); Abnormal platelet granules (15); Platelet anisocytosis (11)
